Glomerulopathy with fibronectin deposits 2
Homo sapiens, Enrichr library Rare Diseases AutoRIF ARCHS4 Predictions

Set type: genes associated with a disease
Resource: https://amp.pharm.mssm.edu/geneshot/

Genes (200):
CES1, CYP4A11, CYP4A22, ASGR1, PAH, PLG, KNG1, CPB2, SLC12A4, ABCB4, FGA, A2M, CYP2D6, UROC1, UGT2B10, PROC, ABCG8, CYP4F2, SLC39A14, FGL1, PGLYRP2, LAMC1, EPHX1, AGXT2, GYS2,
PCK1, FTCD, APOC3, SLC22A1, APOF, F11, P4HB, C4B, HPR, PTPRM, GNMT, C9, ABCB11, LAMB1, SERPINF2, SLC38A3, TDO2, MASP2, OSMR, C3, TF, ARG1, ADH4, CFHR3, LRP1,
MTARC2, LAMB2, GJB1, F9, APCS, CYP2C8, MST1, ACOX2, SERPINA4, AADAC, NR1I2, EHHADH, HPN, MYO1B, C4BPA, RP5-966M1.6, ADH1B, C1RL, TAT, SEC16B, C1R, MST1P2, SLC39A7, AOX1, CFH,
SERPINA3, VTN, EPAS1, CYP8B1, ANG, SLC2A2, CFHR4, IL13RA1, ANGPTL3, G6PC1, APOH, MGARP, CFHR1, F7, C1S, ITIH4, APOC2, SERPING1, CFI, AGT, ACSM2B, SERPINA11, APOA5, HAO1, ALDH4A1,
PON1, INHBC, PC, HPD, MAT1A, ORM2, RRBP1, CP, HEG1, FGG, AFM, FMO3, POR, TMPRSS6, DPYS, ITIH3, MTND4P20, C8B, APOC1, GCKR, NID1, SERPINC1, PROS1, MYOC, CFB,
C3P1, PRODH2, UGT2B4, CYP2E1, SERPIND1, UGT2B7, HDLBP, GLYCTK, APOC4-APOC2, HGFAC, SLC4A11, F13B, OTC, C4B_2, C8A, HGD, BAAT, GLYAT, AGXT, SLC22A7, ACOT12, FCN2, HPX, F12, SLC25A47,
ADH6, ADH1C, ITIH2, C5, CFHR2, ORM1, ASGR2, H6PD, STEAP3, C4A, NR1H4, UGT1A3, RP4-608O15.3, SERPINA1, CYP2C9, HRG, SEC61A1, UGT1A4, C2, AKR1C4, ASL, HAO2, FGB, ITIH1, SLCO1B1,
HSD17B6, SDS, ADH1A, NDST1, ABCG5, AMDHD1, ALB, A1CF, SLCO1B3, F5, MBL2, PLGLB2, AMBP, SERPINA7, CERS2, FMO5, COL8A2, F2, BHMT2, ATRN, ACSM5, C6, LPA, HYAL1, SAA4
